# ventricular cardiac muscle cell differentiation

Organism: Danio rerio
Source: FishEnrichr library Phenotype GeneRIF Predicted zscore
Set type: genes predicted for the term from their co-expression with genes already linked to it

Genes (96):
gata4, aqp8a.1, foxc1b, myo1cb, mcamb, slit3, mustn1b, hspa12b, kdr, angptl2b, trim63a, ppp2r3a, lrp5, fgfrl1a, kank2, ednraa, trpv4, nppb, ltbp3, fgf3, tbx5a, itga5, gna12a, flt1, lamb1a,
yap1, fbn3, jam3b, rhoua, smyd1b, alcama, gata5, rbm24a, gpib, mef2ca, myo18ab, hspb7, cdon, kdrl, plod1a, nppa, unc45b, plekha7a, flncb, hspb11, mylk3, myh10, mmp15b, adgra2, tgfb2,
mvp, zeb1b, gas6, cdh2, cav1, dtnba, styxl2, tie1, vclb, rnf207b, macf1a, bmp10, tbx20, rock2a, gata6, tnnt2a, col18a1a, tgfb3, notch1b, hsp90aa1.1, wwtr1, msna, vgll4b, sele, heg1,
msrb3, kcnh6a, avpr1aa, hmcn2, spry4, ahr2, lrrc39, smad1, lama5, tmem88a, cdh5, actc2, meis1b, il6st, myo1ea, nkx2-5, dusp6, dysf, foxc1a, popdc2, cmlc1
